Organism: Rattus norvegicus
Source: Rat Genome Database Pathway Ontology annotations
Evidence codes: ISO sequence orthology

Genes annotated directly: ISO from SMPDB (20):
Col1a1, F10, F11, F12, F13a1, F13b, F2, F3, F5, F7, F8, F9, Fga, Fgb, Fgg, Ggcx, Klkb1, Plat, Plg, Vkorc1

Pathway: argatroban pharmacodynamics pathway
The pathway of argatroban-target interaction and of the biochemical or physiological responses to drug. The drug is a direct thrombin inhibitor. Genetic variations can cause differences in the response of the organism to the drug.
Identifier: PW:0002229
Parent terms: is a argatrobran drug pathway
